GO term: lipopolysaccharide 3-alpha-galactosyltransferase activity
Species: Escherichia coli K-12
Database: Gene Ontology annotations
Description: Catalysis of the reaction: UDP-galactose + lipopolysaccharide = UDP + 1,3 alpha-D-galactosyl-lipopolysaccharide.
Identifier: GO:0008918
Synonyms: lipopolysaccharide galactosyltransferase activity; LPS 3-alpha-galactosyltransferase activity
Parent terms: is a UDP-galactosyltransferase activity
Aspect: molecular function
Evidence codes: IEA electronic annotation

Genes annotated directly (2):
- waaJ (UDP-glucose:(glucosyl)LPS alpha-1,2-glucosyltransferase): enables, IEA
- waaO (UDP-D-glucose:(glucosyl)LPS alpha-1,3-glucosyltransferase): enables, IEA
